Phenotype: Congenital posterior urethral valve
Species: Homo sapiens
Database: Human Phenotype Ontology gene annotations
Description: A developmental defect resulting in an obstructing membrane in the posterior male urethra.
Identifier: HP:0010957
Synonyms: Congenital obstructing posterior urethral membranes; COPUM; Posterior urethral valve
Parent terms: is a Urethral valve; is a Urethrovesical occlusion

Genes with this phenotype in their diseases (10):
- GeneID:105259599: Silver-Russell Syndrome 1 (OMIM:180860)
- BNC2 (basonuclin zinc finger protein 2): lower urinary tract obstruction, congenital (OMIM:618612, 3/10); Posterior urethral valve (ORPHA:93110, very frequent)
- MID1 (midline 1): X-linked Opitz G/BBB syndrome (OMIM:300000, 1/7)
- NSD1 (nuclear receptor binding SET domain protein 1): Sotos syndrome (ORPHA:821, very rare)
- IGF2 (insulin like growth factor 2): Silver-Russell Syndrome 1 (OMIM:180860)
- APC2 (APC regulator of Wnt signaling pathway 2): Sotos syndrome (ORPHA:821, very rare)
- HNRNPH1 (heterogeneous nuclear ribonucleoprotein H1): neurodevelopmental disorder with craniofacial dysmorphism and skeletal defects (OMIM:620083, 1/7)
- CHRM3 (cholinergic receptor muscarinic 3): Prune belly syndrome (ORPHA:2970, very frequent); prune belly syndrome (OMIM:100100, 5/5)
- CHASERR (CHD2 adjacent suppressive regulatory RNA): neurodevelopmental disorder with dysmorphic facies, absent speech and ambulation, and brain abnormalities (OMIM:621012, 1/1)
- SRCAP (Snf2 related CREBBP activator protein): Floating-Harbor syndrome (OMIM:136140, 1/13); Floating-Harbor syndrome (ORPHA:2044, occasional)
